Organism: Homo sapiens
Source: miEAA, miRTarBase mature

microRNAs (8):
- hsa-miR-106a-5p
- hsa-miR-17-5p
- hsa-miR-200b-3p
- hsa-miR-200c-3p
- hsa-miR-30a-5p
- hsa-miR-421
- hsa-miR-93-5p
- hsa-miR-98-5p

microRNA set: RND3
